Dolopus genitalis: curated Gene Ontology annotations
Source: UniProt-GOA
Evidence codes: EXP inferred from experiment

extracellular region (cellular component, GO:0005576)
- A0A3G5BIB1 (U-Asilidin(12)-Dg3b): located in, EXP PMID:31870846; located in, EXP PMID:30400621
- A0A3G5BIB4 (U-Asilidin(12)-Dg3a): located in, EXP PMID:30400621
- A0A3G5BID2 (U-Kazal-Dg21.2): located in, EXP PMID:31870846
- A0A3G5BIC2 (U-Asilidin(1)-Dg12): located in, EXP PMID:31870846; located in, EXP PMID:30400621
